Transcription factor: RFX7 (regulatory factor X7)
Species: Homo sapiens
Database: ChEA3, GTEx co-expression library
Content: the 300 genes whose expression follows the factor's most closely across GTEx samples

Co-expressed genes (300):
WAPL, AP4E1, ZNF770, PALB2, MED13, RIF1, ZW10, KRR1, NFX1, UTP15, NAA25, GTF3C4, RINT1, PRPF40A, RAD23B, SMG1, LINC02541, EXOSC7, NUP153, CSNK2A1, CENPP, ZNF383, NEU3, SERBP1, MED14,
ZBTB24, FHIP1A, MGME1, TNKS2, BARD1, ZCCHC4, ZNF543, ABRAXAS2, POLE3, IDE, CUL4A, KICS2, LCORL, RORA, TGS1, WDR43, DDX46, YTHDF2, EN1, KTN1-AS1, IREB2, XRN1, L2HGDH, ANAPC1, TSR1,
GTF3C3, ZBTB35, NOM1, DENND2C, FBXO28, TEX10, ZBTB43, STX17, KANSL2, EXOC4, G3BP1, HOXC10, RIC1, WRN, NOP14, TMEM131, GAPVD1, CDKAL1, UBAP2, NOL11, BMS1, PROKR1, NAA50, RRM1, ALKBH8,
PREP, EEA1, DR1, EIF3A, HOXC9, NUDT19, MED1, SCAF8, TAF4B, EFTUD2, GUF1, SMAD1, HMGXB4, NUFIP1, PARG, ZNF416, EEF2K, NOP9, HECTD1, CHAF1A, PDCD11, ZNF805, MTPAP, QSER1, CUL5,
GTF3C2, USP24, TRIAP1, CDNF, YME1L1, CGB7, ZNF778, ZNF16, PSMD11, POLH, WDR3, CLPX, KLHL28, PSMD3, POLR2B, HSPA14, FBXO48, MAPK6, WDR26, CHAF1B, INTS2, ESCO1, SLC60A2, MED6, FOXJ3,
NOC2L, ZBTB44, RPA1, SNW1, ZNF573, INO80, ALKBH3, DDI2, SART3, NAT10, TRIM7, BIRC6, RMP64, TGFBRAP1, ALG10B, MIOS, NSUN2, ZSCAN25, DNAJC24, NUP205, ATP7A, IPPK, KMT2C, NOC3L, HOXA7,
PRDM15, POLR1B, OIP5, AASDH, PYROXD1, RBL1, CHD8, NAA35, CDK7, WDR36, DNAJC2, ABCA5, ABCF1, CDCA4, KLHL27, TP63, LINC01956, MCPH1, MCM3AP, DCAF4, UBE3A, PAX3, ATAD2B, NAA15, TWNK,
FANCE, ZNF654, NEDD1, CEBPZ, ARIH1, HOXC-AS1, AMMECR1, TTC27, LTN1, SPRTN, USP7, PEX1, GCN1, CCAR1, GEMIN2, EIF4G1, DHX29, UTP20, LTV1, WDR70, LNPEP, ATP6V0A2, ZNF530, SLC25A46, AP1G1,
TYW1, PMS2, NUP107, HEATR1, GEMIN5, PUS7, UBE2G1, ZNF264, SCAF11, CCNT1, RSL1D1, SPTY2D1, METTL8, ZNF134, CHD9, SHQ1, THRAP3, MTX3, CTDSPL2, TBC1D23, CLIP1, CYB5R1, TRIM32, MCRIP1, SETD2,
UBR5, KDM5A, ZNF800, SEC24B, ZNF749, XG, PRKDC, CEP350, HIF1AN, BTAF1, ZCCHC8, AFG2B, RBM27, FARP2, RPUSD4, CDK5RAP1, ANKRD28, TPP2, ZBTB6, RNF111, FANCM, KDM2B, SHPRH, NFATC3, EFL1,
NT5C3A, BTF3L4, RBM41, RAD50, UBE4A, TRAP1, ARID1B, POLR1A, HUWE1, USP37, NARS2, MRE11, EXOC8, TFB1M, LARP4B, RRP1B, ERCC6, PDCD2L, PHTF2, MAPKAPK5, POLR3B, LNPK, NAA30, RPAP3, ACVR2A,
C4orf36, ASXL2, NAF1, QRICH1, HOXC8, DHX38, ZC3H12C, ZFYVE26, LRIG2, STAG1, WBP11, NTF4, MBTD1, PATL1, GLE1, ADNP, WHAMM, TRAPPC8, GOLGA4, ZNF773, ZBTB11, ZBTB33, ETV3, CEP20, NSD1
